Organism: Homo sapiens
Source: Alliance of Genome Resources disease annotations
Evidence codes: IAGP association of genotype and phenotype

Associated genes (1):
- DICER1 (dicer 1, ribonuclease III): implicated, IAGP PMID:24481001

Disease: nephroma
A kidney benign neoplasm that is located in the kidney cortex.
Identifier: DOID:0080615
Synonyms: benign nephroma
Parent terms: is a kidney cortex disease; is a kidney benign neoplasm
